Organism: Homo sapiens
Source: ChEA3, Enrichr query co-occurrence library
Content: the 300 genes that most often appear with the factor in gene lists submitted for enrichment analysis

Co-occurring genes (299):
EGR1, CYP1B1, SNAI2, COL1A1, IGFBP3, THBS1, DDR2, TNC, COL5A1, COL5A2, COL1A2, BHLHE40, DCN, LOX, CCN2, COL3A1, FOS, PRRX1, CDH11, CCN1, WNT5A, TGFBI, PXDN, SPARC, PDGFRA,
AURKB, VCAN, FN1, ID3, DLEC1, CXCL10, VIM, FOXC1, SFRP2, MMP2, TIMP3, SERPINE1, KLF4, ADM, LUM, CXCL12, THBS2, ANXA1, POSTN, CAV1, SERPINE2, GJA1, SOX9, LGALS1, SLIT2,
COL6A3, COL12A1, OSER1, FST, PTGS2, MYC, EFEMP1, INHBA, CCND1, IGFBP5, ACTA2, FBN1, CTHRC1, SIX1, LOXL2, NR2F2, BGN, LPAR1, PCOLCE, IL6, CCDC80, NCOA3, SERPINF1, GAS1, CXXC1,
SGK1, OLFML3, CCL2, BMP4, CDKN1A, COLEC12, EBF1, EGR2, ID1, MEIS2, MME, PXMP2, SULF1, COL4A1, JUN, CD44, SFRP1, HTRA1, COL6A1, IGFBP4, COL6A2, RGS2, COL4A2, LEF1, TIMP1,
SERPINB8, MSX1, EPAS1, MAFB, ADAMTS1, PPARG, MGP, HAS2, CEBPD, BMP2, HOOK2, PLAU, NR2F1, DPYSL3, TNFAIP6, PTX3, IRX3, FLRT2, FGFR1, GREM1, S100A4, COL8A1, TAGLN, CDH2, PDGFRB,
MN1, CEBPB, ATF3, CXCR4, NRP1, CTSK, GATA3, DUSP6, ALDH1A3, GPNMB, TINAGL1, PCDHB16, NNMT, NT5E, LRIG1, FBN2, ADAM12, EMP1, NR4A2, PHLDA1, TBX3, FSTL1, PCDH18, GNG11, LOXL1,
MEIS1, ENPP2, PTP4A3, IGFBP7, EDNRA, FZD2, IGF1, TWIST2, FAP, MOXD1, ID2, ACKR3, PCDH7, DKK1, MEF2C, PITX2, CNTN1, PTN, MFAP4, CITED2, BAMBI, PDGFC, SERPINH1, THY1, TXNIP,
FHL2, DAB2, BASP1, AEBP1, TGFB2, MYL9, DCLK1, PRSS23, IER3, ENC1, AXL, SLC7A11, TBX15, FOXC2, IGFBP2, EGR3, AKAP12, CCND2, DDIT4, CAVIN1, NDRG1, ETS1, DPYSL2, FOXD1, ANGPT1,
TFAP2A, FBLN2, COL11A1, CPA4, PLAT, IGF2, RUNX2, JUNB, SEMA3C, ITGA5, DUSP12, ANGPTL2, EDNRB, EBF3, BMPER, IRS1, ZEB2, VCAM1, BDNF, EFNB2, MT2A, SVEP1, TPBG, LAMA4, SLIT1,
PMEPA1, SEMA3A, TMEM119, DUSP4, SOCS3, GEM, KCTD12, C3, GDF15, ZFHX4, SHOX2, DKK3, EMP3, AHR, PLK2, PRNP, PLOD2, SOX4, PLPP3, GFPT2, DACT1, SPOCK1, OSR2, MMP9, VEGFC,
MRC2, VGLL3, RND3, JAG1, FOSB, SOCS2, ADGRA2, EGFR, COL15A1, ANPEP, LPL, BTF3P11, TGFBR2, LTBP3, GLI3, SDC2, RUNX1, IFITM1, ID4, NID2, RGS4, COL16A1, TGFB1I1, VEGFA, CFH,
IFITM3, IGFBP6, CALD1, IRS2, ANXA2, NPRL3, BNC2, TBX2, PAPPA, FOSL1, KDR, SPRY1, KLF6, FBLN1, ANGPTL4, KLF2, SOX11, SMIM29, GATA6, TIMP2, SNAI1, HSPB1, HEY2, EDN1

Transcription factor: TWIST1 (twist family bHLH transcription factor 1)
